# Lethal occipital encephalocele-skeletal dysplasia syndrome ORPHA:293925

Organism: Homo sapiens
Source: Enrichr library Orphanet Augmented 2021
Set type: genes associated with a disease
Resource: http://www.orphadata.org/

Genes (101):
- CEP170B (centrosomal protein 170B)
- GLRB (glycine receptor beta)
- GLIS2 (GLIS family zinc finger 2)
- SH3D19 (SH3 domain containing 19)
- CDR2L (cerebellar degeneration related protein 2 like)
- LARP6 (La ribonucleoprotein 6, translational regulator)
- AHNAK2 (AHNAK nucleoprotein 2)
- ARHGEF17 (Rho guanine nucleotide exchange factor 17)
- SNAI2 (snail family transcriptional repressor 2)
- PTPRU (protein tyrosine phosphatase receptor type U)
- GNG12 (G protein subunit gamma 12)
- NLGN2 (neuroligin 2)
- HTRA1 (HtrA serine peptidase 1)
- CAVIN1 (caveolae associated protein 1)
- CHST3 (carbohydrate sulfotransferase 3)
- ADCY6 (adenylate cyclase 6)
- SNX7 (sorting nexin 7)
- SHANK3 (SH3 and multiple ankyrin repeat domains 3)
- DDAH1 (dimethylarginine dimethylaminohydrolase 1)
- CCN1 (cellular communication network factor 1)
- TANC1 (tetratricopeptide repeat, ankyrin repeat and coiled-coil containing 1)
- PCGF2 (polycomb group ring finger 2)
- WWTR1 (WW domain containing transcription regulator 1)
- COL16A1 (collagen type XVI alpha 1 chain)
- KCNIP3 (potassium voltage-gated channel interacting protein 3)
- RHBDF1 (rhomboid 5 homolog 1)
- PLS3 (plastin 3)
- CASKIN2 (CASK interacting protein 2)
- KITLG (KIT ligand)
- TENM3 (teneurin transmembrane protein 3)
- LRP11 (LDL receptor related protein 11)
- CAP2 (cyclase associated actin cytoskeleton regulatory protein 2)
- LIFR (LIF receptor subunit alpha)
- ERRFI1 (ERBB receptor feedback inhibitor 1)
- BCAR1 (BCAR1 scaffold protein, Cas family member)
- AGAP1 (ArfGAP with GTPase domain, ankyrin repeat and PH domain 1)
- GNA11 (G protein subunit alpha 11)
- MAGI1 (membrane associated guanylate kinase, WW and PDZ domain containing 1)
- ANTXR1 (ANTXR cell adhesion molecule 1)
- DLG5 (discs large MAGUK scaffold protein 5)
- NUAK1 (NUAK family kinase 1)
- KIRREL1 (kirre like nephrin family adhesion molecule 1)
- LRIG3 (leucine rich repeats and immunoglobulin like domains 3)
- PTPN21 (protein tyrosine phosphatase non-receptor type 21)
- EPN2 (epsin 2)
- GPC1 (glypican 1)
- FKBP10 (FKBP prolyl isomerase 10)
- DOCK1 (dedicator of cytokinesis 1)
- LAMB1 (laminin subunit beta 1)
- APBB2 (amyloid beta precursor protein binding family B member 2)
- SH3BP4 (SH3 domain binding protein 4)
- EHD2 (EH domain containing 2)
- LIMCH1 (LIM and calponin homology domains 1)
- EPB41L1 (erythrocyte membrane protein band 4.1 like 1)
- FAT1 (FAT atypical cadherin 1)
- CYP26B1 (cytochrome P450 family 26 subfamily B member 1)
- FERMT2 (FERM domain containing kindlin 2)
- SRRM3 (serine/arginine repetitive matrix 3)
- SCARA3 (scavenger receptor class A member 3)
- PALLD (palladin, cytoskeletal associated protein)
- NTN4 (netrin 4)
- CPE (carboxypeptidase E)
- TJP1 (tight junction protein 1)
- EPHA2 (EPH receptor A2)
- ENAH (ENAH actin regulator)
- COL12A1 (collagen type XII alpha 1 chain)
- MID1 (midline 1)
- EGFR (epidermal growth factor receptor)
- FKBP9 (FKBP prolyl isomerase 9)
- PCDH7 (protocadherin 7)
- YAP1 (Yes1 associated transcriptional regulator)
- NFIB (nuclear factor I B)
- HSPA12A (heat shock protein family A (Hsp70) member 12A)
- EFEMP1 (EGF-like fibulin extracellular matrix protein 1)
- MYO1B (myosin IB)
- FOXC1 (forkhead box C1)
- RND3 (Rho family GTPase 3)
- OBSL1 (obscurin like cytoskeletal adaptor 1)
- AMOTL2 (angiomotin like 2)
- NR2F2 (nuclear receptor subfamily 2 group F member 2)
- NR2F1 (nuclear receptor subfamily 2 group F member 1)
- SERTAD4 (SERTA domain containing 4)
- PARVA (parvin alpha)
- HSPB8 (heat shock protein family B (small) member 8)
- SOX9 (SRY-box transcription factor 9)
- RBFOX2 (RNA binding fox-1 homolog 2)
- S100A16 (S100 calcium binding protein A16)
- MTSS2 (MTSS I-BAR domain containing 2)
- HR (HR lysine demethylase and nuclear receptor corepressor)
- AC255361
- NCKAP1 (NCK associated protein 1)
- LRP4 (LDL receptor related protein 4)
- SH3PXD2B (SH3 and PX domains 2B)
- SEMA3F (semaphorin 3F)
- PTPRF (protein tyrosine phosphatase receptor type F)
- TEAD1 (TEA domain transcription factor 1)
- DAB2IP (DAB2 interacting protein)
- CAV1 (caveolin 1)
- SYDE1 (synapse defective Rho GTPase activating protein 1)
- COL4A2 (collagen type IV alpha 2 chain)
- LAMB2 (laminin subunit beta 2)
